# signaling

Organism: Macaca mulatta
Source: Gene Ontology annotations
Aspect: biological process
Further genes annotated only to more specific terms: 3734
Evidence codes: IBA biological aspect of ancestor; IEA electronic annotation; ISS sequence or structural similarity

The entirety of a process in which information is transmitted within a biological system. This process begins with an active signal and ends when a cellular response has been triggered.

Genes annotated directly (3):
- TGFB2 (transforming growth factor beta 2): involved in, ISS; IEA
- CCL3 (chemokine (C-C motif) ligand 3): involved in, ISS
- ANG (angiogenin): involved in, ISS

Genes annotated directly: involved in, IEA (40):
- A0A5F7ZAL9
- ABL2 (ABL proto-oncogene 2, non-receptor tyrosine kinase)
- CCR5 (C-C motif chemokine receptor 5)
- CD40LG (CD40 ligand)
- CGB8 (chorionic gonadotropin, beta polypeptide 8)
- CNR1 (cannabinoid receptor 1)
- CNR2 (cannabinoid receptor 2)
- CPE (carboxypeptidase E)
- CRB1 (crumbs cell polarity complex component 1)
- DLGAP1 (DLG associated protein 1)
- DLGAP2 (DLG associated protein 2)
- DLGAP3 (DLG associated protein 3)
- DLGAP4 (DLG associated protein 4)
- DLGAP5 (DLG associated protein 5)
- EDA (ectodysplasin A)
- FSHB (follicle stimulating hormone subunit beta)
- GHRL (ghrelin and obestatin prepropeptide)
- GHSR (growth hormone secretagogue receptor)
- GPR176 (G protein-coupled receptor 176)
- LHB (luteinizing hormone subunit beta)
- LOC114674119 (choriogonadotropin subunit beta)
- LTA (lymphotoxin alpha)
- LTB (lymphotoxin beta)
- MLNR (motilin receptor)
- NOS1 (nitric oxide synthase 1)
- PTCHD1 (patched domain containing 1)
- RAB11FIP2 (RAB11 family interacting protein 2)
- TNF (tumor necrosis factor)
- TNFSF10 (TNF superfamily member 10)
- TNFSF11 (TNF superfamily member 11)
- TNFSF12 (TNF superfamily member 12)
- TNFSF13 (TNF superfamily member 13)
- TNFSF13B (TNF superfamily member 13b)
- TNFSF14 (TNF superfamily member 14)
- TNFSF15 (TNF superfamily member 15)
- TNFSF4 (TNF superfamily member 4)
- TNFSF8 (TNF superfamily member 8)
- TNFSF9 (TNF superfamily member 9)
- TSHB (thyroid stimulating hormone subunit beta)
- TSPAN32 (tetraspanin 32)

Genes annotated directly: involved in, IBA (12):
- APPL2 (adaptor protein, phosphotyrosine interacting with PH domain and leucine zipper 2)
- CMTM2 (CKLF like MARVEL transmembrane domain containing 2)
- CMTM3 (CKLF like MARVEL transmembrane domain containing 3)
- CMTM5 (CKLF like MARVEL transmembrane domain containing 5)
- CMTM6 (CKLF like MARVEL transmembrane domain containing 6)
- CMTM7 (CKLF like MARVEL transmembrane domain containing 7)
- CMTM8 (CKLF like MARVEL transmembrane domain containing 8)
- F7HRM0
- MAL2 (mal, T cell differentiation protein 2)
- MALL (mal, T cell differentiation protein like)
- MARVELD1 (MARVEL domain containing 1)
- PLP2 (proteolipid protein 2)

Identifier: GO:0023052
Synonyms: biological signaling; signaling process; signalling
Parent terms: is a regulation of biological process
Child terms with annotated genes: signal transduction (3587); cell-cell signaling (375); extracellular matrix-cell signaling (4)
